# negative regulation of organ growth

Organism: Canis lupus familiaris
Source: Gene Ontology annotations
Aspect: biological process
Evidence codes: IBA biological aspect of ancestor; IEA electronic annotation

Any process that stops, prevents, or reduces the frequency, rate or extent of growth of an organ of an organism.

Genes annotated directly (5):
- WWC3 (WWC family member 3): involved in, IBA; IEA
- SLC6A4 (solute carrier family 6 member 4): involved in, IEA
- WWC1 (WW and C2 domain containing 1): involved in, IBA; IEA
- WWC2 (WW and C2 domain containing 2): involved in, IEA
- LOC119868748 (protein WWC3-like): involved in, IBA; IEA

Further genes annotated to more specific terms (3):
- GSK3A (glycogen synthase kinase 3 alpha)
- TBX5 (T-box transcription factor 5)
- NOG (noggin)

Identifier: GO:0046621
Parent terms: is a regulation of organ growth; is a negative regulation of developmental growth; is a negative regulation of multicellular organismal process
Regulates: negatively regulates organ growth
Child terms with annotated genes: negative regulation of heart growth (3)
